Therapeutic Target Database, clinical trial target

Drugs by highest clinical status
Phase 1: GSK-1827771
Discontinued in Phase 2: AMG 108 (antagonist)
Terminated: MRL-953 (agonist); FR-133605 (modulator)

Function: Reduces IL1B activities. Serves as a decoy receptor by competetive binding to IL1B and preventing its binding to IL1R1. Also modulates cellular response through non-signaling association with IL1RAP after binding to IL1B. IL1R2 (membrane and secreted forms) preferentially binds IL1B and poorly IL1A and IL1RN. The secreted IL1R2 recruits secreted IL1RAP with high affinity; this complex formation may be the dominant mechanism for neutralization of IL1B by secreted/soluble receptors. Non-signaling receptor for IL1A, IL1B and IL1RN.
Class: Cytokine receptor
Synonyms: Interleukin-1 receptor type II; Interleukin-1 receptor type 2; Interleukin-1 receptor beta; Interleukin 1 receptor type II; IL1RB; IL-1RT2; IL-1RT-2; IL-1R-beta; IL-1R-2; IL-1 type II receptor; CDw121b; CD121b; CD121 antigen-like family member B; Antigen CDw121b
Gene: IL1R2
Target: Interleukin 1 receptor type 2 (IL1R2)
